Organism: Mus musculus
Source: MSigDB 2026.2.Mm, Mammalian Phenotype Ontology

Members (81):
Aars1, Abcd2, Acbd5, Acer3, Aff1, Afg3l2, Aga, Agtpbp1, Aifm1, Ank1, Ank3, Ankfy1, Arcn1, Arsa, Atm, Atxn3, Cacna1a, Cacna1g, Cacna2d2, Cers1, Chp1, Clcn7, Clec16a, Coq8a, Edaradd,
Eef1a2, Elp2, Epm2a, Fuca1, Gjc2, Glb1, Gmppa, Gnptab, Grid2, Herc1, Herc2, Hexb, Hgs, Hgsnat, Hsd17b4, Idua, Inpp4a, Inpp5a, Ireb2, Kcnd3, Kl, Map1a, Marveld1, Matr3, Mtcl1,
Naglu, Ndufa1, Ndufs4, Npc1, Npc2, Ppt1, Prnp, Psap, Qki, Reln, Rora, Rreb1, Sacs, Scn8a, Sil1, Slc9a1, Slc9a6, Smpd1, Spg11, Sptbn2, Srrm3, Stard9, Stub1, Taco1, Tpp1,
Ube4b, Usp14, Vim, Wwox, Zfp212, Zfyve26

Gene list: MP_PURKINJE_CELL_DEGENERATION
a retrogressive impairment of function or destruction of the large neurons located at the interface of the molecular and internal granule layers of the cerebellar cortex
Exact source: MP:0000876
